# PMC2731164__F7

Organism: Homo sapiens
Source: Harmonizome dataset PFOCR Pathway Figure Associations 2024
Set type: pathway
Association: protein-pathway associations extracted from figures in published literature
Measurement: association by literature curation

Embryonic Stem Cell Differentiation (Pathway Figure Optical Character Recognition, )

Genes (67):
CHUK, CCND3, PRKDC, CDKN1B, CDC6, MCM4, RBL1, E2F1, IRAK3, MCM7, IL1R1, TRADD, MYD88, CASP12, ATM, MAP3K14, TP53, MCM3, DBF4, ESPL1, CASP7, APAF1, CDC25B, TNFRSF10B, RELA,
CDKN2D, IRAK2, BID, HDAC1, CDC16, CDKN1A, DFFB, CDC20, CHEK1, RB1, BIRC3, E2F4, CAPN2, CHEK2, FAS, CDKN2B, BAX, TNFRSF1A, ENDOG, NFKBIA, CDC7, SFN, PKMYT1, CASP6, MCM5,
CDK2, BAD, CREBBP, CDK7, RIPK1, DFFA, SMC1B, MCM2, MDM2, BUB1B, CCND2, MCM6, CDC25A, PLK1, FZR1, SMC1A, CASP8

Study: PMC2731164
Link: https://pfocr.wikipathways.org/figures/PMC2731164__F7.html
